Disease: immunodeficiency 65
Species: Mus musculus
Database: Alliance of Genome Resources disease annotations
Description: A primary immunodeficiency disease characterized by onset in early infancy of recurrent and severe viral infections, impaired cellular type I interferon response, and poor outcomes after vaccination with live attenuated vaccines that has material basis in homozygous or compound heterozygous mutation in the IRF9 gene on chromosome 14q12.
Identifier: DOID:0111978
Synonyms: IMD65; immunodeficiency 65, susceptibility to viral infections
Parent terms: is a autosomal recessive disease; is a primary immunodeficiency disease
Evidence codes: IEA electronic annotation

Associated genes (1):
- Irf9 (interferon regulatory factor 9): implicated via orthology, IEA based on IRF9 (Hsa)
